Organism: Mus musculus
Source: CellMarker 2.0
Tissue: Lung
Condition: Renal adenocarcinoma

Marker genes (3):
- Aspn (asporin): experiment (PMID 34133923)
- Mustn1 (musculoskeletal, embryonic nuclear protein 1): experiment (PMID 34133923)
- Acta2 (actin alpha 2, smooth muscle, aorta): experiment (PMID 34133923)

Cell type: Myofibroblast, Lung, Renal adenocarcinoma
Cell Ontology: CL:0000186
Papers: Tumor vessel co-option probed by single-cell analysis. Cell reports 2021 (PMID 34133923)
